# carbon-carbon lyase activity

Organism: Gallus gallus
Source: Gene Ontology annotations
Aspect: molecular function
Evidence codes: IEA electronic annotation

Catalysis of the cleavage of C-C bonds by other means than by hydrolysis or oxidation, or conversely adding a group to a double bond.

Genes annotated directly: enables, IEA (9):
- CSAD (cysteine acid decarboxylase)
- DDC (dopa decarboxylase)
- GAD1 (glutamate decarboxylase 1)
- GAD2 (glutamate decarboxylase 2)
- GADL1 (glutamate decarboxylase like 1)
- HACL1 (2-hydroxyacyl-CoA lyase 1)
- HDC (histidine decarboxylase)
- PDXDC1 (pyridoxal dependent decarboxylase domain containing 1)
- SGPL1 (sphingosine-1-phosphate lyase 1)

Further genes annotated to more specific terms (38):
- TYW1 (tRNA-yW synthesizing protein 1 homolog)
- PCK1 (phosphoenolpyruvate carboxykinase 1)
- GLUL (glutamate-ammonia ligase)
- HMGCL (3-hydroxymethyl-3-methylglutaryl-CoA lyase)
- UMPS (uridine monophosphate synthetase)
- ME1 (malic enzyme 1)
- PAICS (phosphoribosylaminoimidazole carboxylase and phosphoribosylaminoimidazolesuccinocarboxamide synthase)
- UROD (uroporphyrinogen decarboxylase)
- NPL (N-acetylneuraminate pyruvate lyase)
- ALDOB (aldolase, fructose-bisphosphate B)
- ACMSD (aminocarboxymuconate semialdehyde decarboxylase)
- MVD (mevalonate diphosphate decarboxylase)
- GOT1 (glutamic-oxaloacetic transaminase 1)
- ECHDC1 (ethylmalonyl-CoA decarboxylase 1)
- ACOD1 (aconitate decarboxylase 1)
- PPCDC (phosphopantothenoylcysteine decarboxylase)
- HMGCLL1 (3-hydroxy-3-methylglutaryl-CoA lyase like 1)
- AMD1 (adenosylmethionine decarboxylase 1)
- ODC (ornithine decarboxylase)
- LOC101747660 (uncharacterized LOC101747660)
- ACOD1L (aconitate decarboxylase 1-like)
- ALDOA
- UXS1 (UDP-glucuronate decarboxylase 1)
- A0A8V0XPS2
- COQ4 (coenzyme Q4)
- PCK2 (phosphoenolpyruvate carboxykinase 2, mitochondrial)
- MOCS1 (molybdenum cofactor synthesis 1)
- FAHD1 (fumarylacetoacetate hydrolase domain containing 1)
- AZIN1 (antizyme inhibitor 1)
- ALDOC (aldolase, fructose-bisphosphate C)
- HOGA1 (4-hydroxy-2-oxoglutarate aldolase 1)
- MLYCD (malonyl-CoA decarboxylase)
- SHMT1 (serine hydroxymethyltransferase 1)
- DERA (deoxyribose-phosphate aldolase)
- AZIN2 (antizyme inhibitor 2)
- PISD (phosphatidylserine decarboxylase)
- DDTL (D-dopachrome tautomerase-like)
- LOC424919 (deoxyribodipyrimidine photo-lyase-like)

Identifier: GO:0016830
Parent terms: is a lyase activity
Child terms with annotated genes: DNA photolyase activity (1); carboxy-lyase activity (30); aldehyde-lyase activity (8); oxo-acid-lyase activity (6); GTP 3',8'-cyclase activity (1)
